Organism: Homo sapiens
Source: Harmonizome
Sets of proteins targeted by drugs by manual literature curation

MAPK1 ((3R,5Z,8S,9S,11E)-8,9,16-TRIHYDROXY-14-METHOXY-3-METHYL-3,4,9,10-TETRAHYDRO-1H-2-BENZOXACYCLOTETRADECINE-1,7(8H)-DIONE)
PIK3CD, PIK3CG (2-((9H-PURIN-6-YLTHIO)METHYL)-5-CHLORO-3-(2-METHOXYPHENYL)QUINAZOLIN-4(3H)-ONE)
F2 (1-GUANIDINO-4-(N-NITRO-BENZOYLAMINO-L-LEUCYL-L-PROLYLAMINO)BUTANE)
HSP90AA1, HSP90AB1 (4-[4-(2,3-DIHYDRO-1,4-BENZODIOXIN-6-YL)-3-METHYL-1H-PYRAZOL-5-YL]-6-ETHYLBENZENE-1,3-DIOL; A member of the class of pyrazoles that is 1H-pyrazole carrying 1,4-benzodioxane-6-yl and 5-ethyl-2,4-dihydroxyphenyl substituents at positions 4 and 5 respectively. (Chemical Entities of Biological Interest Ontology, CHEBI_41656))
HBA1, HBB (2-[(2-methoxy-5-methylphenoxy)methyl]pyridine)
CHEK1 ((3Z)-6-(4-HYDROXY-3-METHOXYPHENYL)-3-(1H-PYRROL-2-YLMETHYLENE)-1,3-DIHYDRO-2H-INDOL-2-ONE)
AURKA, PLK1 (4-(4-METHYLPIPERAZIN-1-YL)-N-[5-(2-THIENYLACETYL)-1,5-DIHYDROPYRROLO[3,4-C]PYRAZOL-3-YL]BENZAMIDE; A pyrrolopyrazole that has formula C23H24N6O2S. (Chemical Entities of Biological Interest Ontology, CHEBI_40153))
PLAU (6-[N-(1-Isopropyl-3,4-Dihydro-7-Isoquinolinyl)Carbamyl]-2-Naphthalenecarboxamidine)
NCOA1, NCOA2, NR1H2, NR1H3, NR1I2, RXRB (N-(2,2,2-TRIFLUOROETHYL)-N-{4-[2,2,2-TRIFLUORO-1-HYDROXY-1-(TRIFLUOROMETHYL)ETHYL]PHENYL}BENZENESULFONAMIDE; A sulfonamide that has formula C17H12F9NO3S. (Chemical Entities of Biological Interest Ontology, CHEBI_39976))
THRB (2-[4-(4-Hydroxy-3-Isopropyl-Phenoxy)-3,5-Dimethyl-Phenyl]-2h-[1,2,4]Triazine-3,5-Dione)
DCPS (7-methyl-guanosine-5'-triphosphate-5'-guanosine)
ADRA1A, SLC18A2 (Isometheptene)
HDAC4 (2,2,2-TRIFLUORO-1-{5-[(3-PHENYL-5,6-DIHYDROIMIDAZO[1,2-A]PYRAZIN-7(8H)-YL)CARBONYL]THIOPHEN-2-YL}ETHANE-1,1-DIOL)
GAPDHS (6-(1,1-Dimethylallyl)-2-(1-Hydroxy-1-Methylethyl)-2,3-Dihydro-7h-Furo[3,2-G]Chromen-7-One)
PTPN1 (4-BROMO-3-(CARBOXYMETHOXY)-5-[3-(CYCLOHEXYLAMINO)PHENYL]THIOPHENE-2-CARBOXYLIC ACID)
PPARG ((8E,10S,12Z)-10-hydroxy-6-oxooctadeca-8,12-dienoic acid)
ESRRA (1-CYCLOHEXYL-N-{[1-(4-METHYLPHENYL)-1H-INDOL-3-YL]METHYL}METHANAMINE)
PLAU (6-FLUORO-2-[2-HYDROXY-3-(2-METHYL-CYCLOHEXYLOXY)-PHENYL]-1H-INDOLE-5-CARBOXAMIDINE)
CTSK (N2-[(benzyloxy)carbonyl]-n1-[(3S)-1-cyanopyrrolidin-3-yl]-l-leucinamide; A pyrrolidinecarbonitrile that has formula C19H26N4O3. (Chemical Entities of Biological Interest Ontology, CHEBI_44309))
PTPN1 (4-PHOSPHONOOXY-PHENYL-METHYL-[4-PHOSPHONOOXY]BENZEN)
PTGS1 (1-(4-IODOBENZOYL)-5-METHOXY-2-METHYL INDOLE-3-ACETIC ACID)
F7 (3-({1-[3-CARBAMIMIDOYL-1-(4-CARBAMIMIDOYL-BENZYLCARBAMOYL)-PROPYLCARBAMOYL]-2-METHYL-BUTYLSULFAMOYL}-METHYL)-BENZOIC ACID)
LAP3 (L-PROLINE, 1-[(2S)-3-MERCAPTO-2-METHYL-1-OXOPROPYL]-4-(PHENYLTHIO)-, 4S)
DHFR (5-[3-(2,5-dimethoxyphenyl)prop-1-yn-1-yl]-6-ethylpyrimidine-2,4-diamine)
PNP (9-(5,5-Difluoro-5-Phosphonopentyl)Guanine)
DHFR (N6-(2,5-Dimethoxy-Benzyl)-N6-Methyl-Pyrido[2,3-D]Pyrimidine-2,4,6-Triamine)
PRSS3 ([3-(1,3,2-Dioxaborolan-2-Yloxy)Propyl]Guanidine)
LAP3 (Leucine Phosphonic Acid)
CA2 (4-(Aminosulfonyl)-N-[(3,4,5-Trifluorophenyl)Methyl]-Benzamide)
CALM1 (3''-(Beta-Chloroethyl)-2'',4''-Dioxo-3, 5''-Spiro-Oxazolidino-4-Deacetoxy-Vinblastine)

Collection: DrugBank Drug Targets
